Disease: Gabriele-de Vries syndrome
Species: Rattus norvegicus
Database: Rat Genome Database disease ontology annotations
Description: An autosomal dominant intellectual developmental disorder characterized by delayed psychomotor development, variable cognitive impairment, often with behavioral problems, feeding problems, some movement abnormalities, and dysmorphic facial features that has material basis in heterozygous mutation in the YY1 gene on chromosome 14q32.
Identifier: DOID:0070802
Synonyms: GADEVS; YY1-RELATED CONDITION
Parent terms: is a autosomal dominant intellectual developmental disorder; is a syndrome
Evidence codes: ISO sequence orthology

Genes annotated directly (1):
- Yy1 (YY1 transcription factor): ISO from OMIM; ISO from ClinVar PMID:15190078
